# Mapk1

Organism: Mus musculus
Source: miEAA, NPInter mature

microRNAs (30):
mmu-miR-295-3p, mmu-miR-721, mmu-miR-18b-5p, mmu-miR-6383, mmu-miR-6341, mmu-miR-301b-3p, mmu-miR-129-2-3p, mmu-miR-20a-5p, mmu-miR-106a-5p, mmu-miR-669d-5p, mmu-miR-127-3p, mmu-miR-301a-3p, mmu-miR-20b-5p, mmu-miR-1962, mmu-miR-485-5p, mmu-miR-302b-3p, mmu-miR-494-3p, mmu-miR-17-5p, mmu-miR-106b-5p, mmu-miR-93-5p, mmu-miR-6382, mmu-miR-291a-3p, mmu-miR-488-3p, mmu-miR-6389, mmu-miR-130b-3p,
mmu-miR-18a-5p, mmu-miR-33-5p, mmu-miR-322-3p, mmu-miR-302d-3p, mmu-miR-294-3p
